spinal cord patterning
Rattus norvegicus, Gene Ontology annotations

The regionalization process that regulates the coordinated growth and establishes the non-random spatial arrangement of the spinal cord.

Identifier: GO:0021511
Parent terms: is a regionalization; part of spinal cord development
Child terms with annotated genes: spinal cord anterior/posterior patterning (1); spinal cord dorsal/ventral patterning (19)
Aspect: biological process
Evidence codes: IEA electronic annotation; IEP expression pattern; ISO sequence orthology; ISS sequence or structural similarity

Genes annotated directly (1):
- Reln (reelin): acts upstream of or within, ISO | involved in, IEP PMID:14648677; ISS; IEA

Further genes annotated to more specific terms (20):
- Ascl1 (achaete-scute family bHLH transcription factor 1)
- Chrd (chordin)
- Dbx1 (developing brain homeobox 1)
- Dll4 (delta like canonical Notch ligand 4)
- Dmrt3 (doublesex and mab-3 related transcription factor 3)
- Foxn4 (forkhead box N4)
- Fuz (fuzzy planar cell polarity protein)
- Gdf11 (growth differentiation factor 11)
- Gli2 (GLI family zinc finger 2)
- Gli3 (GLI family zinc finger 3)
- Ift122 (intraflagellar transport 122)
- Ift88 (intraflagellar transport 88)
- Intu (inturned planar cell polarity protein)
- Lhx3 (LIM homeobox 3)
- Nkx2-2 (NK2 homeobox 2)
- Rab23 (RAB23, member RAS oncogene family)
- Shh (sonic hedgehog signaling molecule)
- Smo (smoothened, frizzled class receptor)
- Sox1 (SRY-box transcription factor 1)
- Sufu (SUFU negative regulator of hedgehog signaling)
